Organism: Mus musculus
Source: TransmiR v3, ChIP-seq

Level 1: binding at a predicted promoter (112):
mmu-mir-6999, mmu-mir-135b, mmu-mir-5135, mmu-mir-212, mmu-mir-5046, mmu-mir-7233, mmu-mir-8120, mmu-mir-3087, mmu-mir-5710, mmu-mir-7085, mmu-let-7i, mmu-mir-8100, mmu-mir-7003, mmu-mir-8102, mmu-mir-9768, mmu-mir-1901, mmu-mir-8104, mmu-mir-7677, mmu-mir-12180, mmu-mir-1192, mmu-mir-7212, mmu-mir-30c-1, mmu-mir-693, mmu-mir-6369, mmu-mir-688,
mmu-mir-5113, mmu-mir-1946b, mmu-mir-8109, mmu-mir-8105, mmu-mir-5627, mmu-mir-8112, mmu-mir-1927, mmu-mir-6927, mmu-mir-1231, mmu-mir-7008, mmu-mir-3058, mmu-mir-6236, mmu-mir-7077, mmu-mir-12194, mmu-mir-1902, mmu-mir-8091, mmu-mir-3102, mmu-mir-6987, mmu-mir-1942, mmu-mir-6917, mmu-mir-6899, mmu-mir-7015, mmu-mir-3066, mmu-mir-6976, mmu-mir-6986,
mmu-mir-7059, mmu-mir-8114, mmu-mir-690, mmu-mir-101c, mmu-mir-1945, mmu-mir-338, mmu-mir-3084-2, mmu-mir-695, mmu-mir-5620, mmu-mir-7227, mmu-mir-6924, mmu-mir-32, mmu-mir-6376, mmu-mir-574, mmu-mir-7658, mmu-mir-107, mmu-let-7e, mmu-mir-1668, mmu-mir-5106, mmu-mir-7654, mmu-mir-1933, mmu-mir-12191, mmu-mir-181d, mmu-mir-7217, mmu-mir-12187,
mmu-mir-5131, mmu-mir-5104b, mmu-mir-12197, mmu-mir-153, mmu-mir-3108, mmu-mir-1962, mmu-mir-879, mmu-mir-8097, mmu-mir-7005, mmu-mir-30e, mmu-mir-9-3, mmu-mir-7b, mmu-mir-1970b, mmu-mir-21a, mmu-mir-7078, mmu-mir-7001, mmu-mir-6904, mmu-mir-8099-1, mmu-mir-125a, mmu-mir-6929, mmu-mir-6928, mmu-mir-8106, mmu-mir-762, mmu-mir-345, mmu-mir-99b,
mmu-mir-3971, mmu-mir-7039, mmu-mir-1843b, mmu-mir-1938, mmu-mir-6941, mmu-mir-1941, mmu-mir-7235, mmu-mir-6998, mmu-mir-592, mmu-mir-132, mmu-mir-181c, mmu-mir-7047

Level 2: binding at a promoter supported by high-throughput data (134):
- mmu-mir-1291
- mmu-mir-149
- mmu-mir-17
- mmu-mir-1843a
- mmu-mir-186
- mmu-mir-1892
- mmu-mir-1893
- mmu-mir-1894
- mmu-mir-1898
- mmu-mir-18a
- mmu-mir-1929
- mmu-mir-1958
- mmu-mir-1960
- mmu-mir-19a
- mmu-mir-19b-1
- mmu-mir-20a
- mmu-mir-211
- mmu-mir-2139
- mmu-mir-223
- mmu-mir-26a-2
- mmu-mir-26b
- mmu-mir-28a
- mmu-mir-28c
- mmu-mir-29a
- mmu-mir-29b-1
- mmu-mir-29b-2
- mmu-mir-29c
- mmu-mir-301a
- mmu-mir-302a
- mmu-mir-302b
- mmu-mir-302c
- mmu-mir-302d
- mmu-mir-3061
- mmu-mir-3064
- mmu-mir-3069
- mmu-mir-3084-1
- mmu-mir-3092
- mmu-mir-3094
- mmu-mir-30d
- mmu-mir-31
- mmu-mir-3112
- mmu-mir-339
- mmu-mir-340
- mmu-mir-3473e
- mmu-mir-3473g
- mmu-mir-350
- mmu-mir-367
- mmu-mir-423
- mmu-mir-491
- mmu-mir-5123
- mmu-mir-5125
- mmu-mir-5134
- mmu-mir-546
- mmu-mir-5618
- mmu-mir-5619
- mmu-mir-5623
- mmu-mir-6335
- mmu-mir-6345
- mmu-mir-6371
- mmu-mir-6384
- mmu-mir-6407
- mmu-mir-6541
- mmu-mir-664
- mmu-mir-6769b
- mmu-mir-6897
- mmu-mir-6900
- mmu-mir-6901
- mmu-mir-6902
- mmu-mir-6905
- mmu-mir-6908
- mmu-mir-6911
- mmu-mir-6920
- mmu-mir-6932
- mmu-mir-6948
- mmu-mir-6951
- mmu-mir-6952
- mmu-mir-6955
- mmu-mir-6956
- mmu-mir-6962
- mmu-mir-6963
- mmu-mir-6964
- mmu-mir-6965
- mmu-mir-6967-1
- mmu-mir-6967-2
- mmu-mir-6970
- mmu-mir-6971
- mmu-mir-6973b
- mmu-mir-6977
- mmu-mir-6979
- mmu-mir-6993
- mmu-mir-6994
- mmu-mir-6997
- mmu-mir-7013
- mmu-mir-7016
- mmu-mir-7021
- mmu-mir-7024
- mmu-mir-7033
- mmu-mir-7036a
- mmu-mir-7036b
- mmu-mir-704
- mmu-mir-7042
- mmu-mir-7058
- mmu-mir-7065
- mmu-mir-7068
- mmu-mir-7074
- mmu-mir-7081
- mmu-mir-7082
- mmu-mir-7083
- mmu-mir-7090
- mmu-mir-7115
- mmu-mir-717
- mmu-mir-719
- mmu-mir-721
- mmu-mir-7219
- mmu-mir-7224
- mmu-mir-7225
- mmu-mir-744
- mmu-mir-761
- mmu-mir-763
- mmu-mir-7647
- mmu-mir-7650
- mmu-mir-7652
- mmu-mir-7661
- mmu-mir-7663
- mmu-mir-7665
- mmu-mir-7669
- mmu-mir-7670
- mmu-mir-7675
- mmu-mir-7676-2
- mmu-mir-7a-1
- mmu-mir-8098
- mmu-mir-8107
- mmu-mir-8108
- mmu-mir-92a-1

Transcription factor: Tet2 (tet methylcytosine dioxygenase 2)
